Organism: Macaca mulatta
Source: Gene Ontology annotations
Aspect: molecular function
Evidence codes: IEA electronic annotation

Genes annotated directly: enables, IEA (4):
AHDC1, MSL2, PCBP2, RUVBL2

GO term: promoter-enhancer loop anchoring activity
Bridging together two cis-regulatory elements, colloquially referred to as promoters and/or enhancers, holding two loop anchors together to maintain a chromatin loop.
Identifier: GO:0140585
Synonyms: enhancer-promoter loop anchoring activity
Parent terms: is a chromatin loop anchoring activity
